microRNA set: CURI complex (GO:0032545)
Species: Mus musculus
Database: miEAA, GO Annotations indirect mature

microRNAs (1):
- mmu-miR-7b-5p
